# MTF1 human tf ARCHS4 coexpression

Organism: Homo sapiens
Source: Enrichr library ARCHS4 TFs Coexp
Set type: genes whose expression correlates most with the named gene across public RNA-seq samples
Resource: http://amp.pharm.mssm.edu/archs4

Genes (299):
ACOD1, ACSL1, ADGRE1, ADGRE2, ADORA2A, ADPRH, AMPD3, AOAH, AP5B1, APOBEC3A, AQP9, ARAP1, ARHGAP30, ARRB2, ATP13A3, ATP6V1B2, B4GALT5, BCL2A1, BCL3, BCL6, C19orf38, C3AR1, C5AR1, CASP5, CCL2,
CCL7, CCR1, CCR5, CCRL2, CD14, CD163, CD274, CD300C, CD300E, CD300LB, CD4, CD40, CD68, CD80, CD83, CD86, CEBPB, CFLAR, CH507-9B2.1, CHST11, CHST15, CLEC4D, CLEC4E, CLEC5A, CLEC6A,
CLEC7A, CMKLR1, COXFA4L3, CREG1, CSF1R, CSF2RB, CSGALNACT2, CTSL, CTSS, CTSZ, CXCL1, CXCL16, CXCL2, CXCL3, CXCL5, CXCL8, CYBB, CYP27B1, CYTH4, DDX60L, DMXL2, DOCK8, DRAM1, DUSP5, EHD1,
ELL, EMILIN2, ETV3L, FCAR, FCER1G, FCGR1A, FCGR1BP, FCGR2B, FCGR2C, FERMT3, FGR, FKBP15, FLVCR2, FMNL1, FOSL2, FPR2, FTH1, FTL, GAB2, GBP1, GBP2, GCH1, GMIP, GPR132, GPR137B,
GPR84, GRAMD1A, GRB2, GRN, HCAR2, HCK, HK3, HLX, HSBP1L1, ICAM1, IER3, IFI30, IFIH1, IFNGR2, IGSF6, IL10, IL10RA, IL15RA, IL17RA, IL1A, IL1B, IL1RN, IL27, IL4I1, IL6,
IL6R, IRAK2, IRAK3, IRF5, IRF9, ITGAM, ITGAX, ITGB2, KDM6B, KDM7A, KMO, LACTB, LAPTM5, LCP1, LCP2, LGALS9, LILRA1, LILRA3, LILRA6, LILRB1, LILRB2, LILRB3, LILRB4, LIMK2, LIPN,
LITAF, LRRC25, LYN, MAFB, MAN2B1, MAP2K3, MCL1, MEFV, METRNL, MGAT1, MICD, MMP19, MMP9, MOB3C, MPEG1, MS4A7, MSC, MX2, MXD1, MYD88, MYO1G, MYO9B, N4BP1, NAMPT, NAMPTP1,
NCF1, NCF1C, NCF2, NCKAP1L, NFKB1, NFKB2, NFKBIA, NFKBIE, NFKBIZ, NINJ1, NIPAL4, NLRC4, NLRP3, NOD2, NPL, OLR1, OSCAR, PARP12, PDE4A, PELI1, PFKFB3, PIK3AP1, PIK3R5, PILRA, PIM3,
PLA2G7, PLAUR, PLBD1, PLEK, PLEKHO2, PLK3, PNRC1, PPIF, PPP1R15B, PPP1R18, PPTC7, PRKCD, PSAP, PSTPIP2, PTAFR, PTGS2, PTPN1, PTPRE, PTPRJ, RELB, RELT, RHBDF2, RIPK1, RP11-12A2.1, RP11-482L11.1,
RP13-93L13.1, RPS6KA1, RSAD2, SAMSN1, SBNO2, SEMA4A, SERPINB2, SERTAD2, SGPP2, SIGLEC1, SIGLEC14, SIGLEC5, SIGLEC9, SIRPA, SIRPB2, SLAMF7, SLAMF8, SLC11A1, SLC15A3, SLC2A6, SLC31A2, SLC39A8, SLC43A2, SLC6A6, SLC7A7,
SMCR8, SOCS3, SOD2, SPHK1, SPI1, SQOR, SRC, STAT6, STK40, STX11, SUSD6, TAP1, TAP2, TCIRG1, TFEC, THEMIS2, TICAM1, TLR1, TLR2, TLR4, TLR8, TMEM127, TMEM150B, TNF, TNFAIP2,
TNFAIP3, TNFAIP6, TNFAIP8, TNFRSF1B, TNFSF13, TNIP1, TNIP3, TOM1, TRAF1, TREM1, TREML4, TRIM25, TRPM2, TYMP, TYROBP, USP8P1, VASP, VAV1, VPS37C, ZBTB1, ZC3H12A, ZMYND15, ZNF267, ZNFX1
